Phenotype: adult somatic muscle cell of thorax
Species: Drosophila melanogaster
Database: FlyBase phenotype annotations (phenotypic class, or the anatomical structure affected)
Description: Any muscle cell (FBbt:00005074) that is part of some adult somatic muscle of thorax (FBbt:00058828).
Identifier: FBbt:00003305
Synonyms: skeletal muscle cell of thorax
Parent terms: is a adult somatic muscle cell; part of adult somatic muscle of thorax
Child terms with annotated genes: muscle cell of thoracic remotor muscle (11); somatic muscle cell of prothorax (1); somatic muscle cell of mesothorax (129); muscle cell of adult leg muscle (29)

Genes whose perturbation gives this phenotype (6):
- Chsy (Chondroitin sulfate synthase): Chsy<2> PMID:37694610
- Dhpr (Dihydropteridine reductase): Dhpr<17-4> PMID:31555733
- clu (clueless): clu<f04554> PMID:35332133
- Pink1 (PTEN-induced putative kinase 1): Pink1<5> (adult stage) PMID:35332133; Pink1<B9> PMID:25612572; Pink1<B9> PMID:20457924; 3 more
- scat (scattered): scat<Δ244> (female) PMID:34712272; scat<Δ312> (female) PMID:34712272
- park (parkin): park<25> PMID:20457924; park<25> PMID:25612572

Further genes annotated to more specific terms (128):
- Ndg (Nidogen)
- ifm(2)RU536 (indirect flight muscle (2) RU536)
- ifm(2)RU486 (indirect flight muscle (2) RU486)
- rumi (rumi)
- Mhc (Myosin heavy chain)
- YME1L (YME1 like ATPase)
- dsx (doublesex)
- sesB (stress-sensitive B)
- Smn (survival motor neuron)
- ush (u-shaped)
- vg (vestigial)
- Mul1 (Mitochondrial E3 ubiquitin protein ligase 1)
- sls (sallimus)
- wap (wings apart)
- drpr (draper)
- Spg7 (Paraplegin)
- Zasp66 (Z band alternatively spliced PDZ-motif protein 66)
- Act88F (Actin 88F)
- Mef2 (Myocyte enhancer factor 2)
- Ubc87F (Ubiquitin conjugating enzyme 87F)
- fbl (fumble)
- TfAP-2 (Transcription factor AP-2)
- CanB2 (Calcineurin B2)
- para (paralytic)
- Zasp52 (Z band alternatively spliced PDZ-motif protein 52)
- cv (crossveinless)
- shakB (shaking B)
- ref(2)P (refractory to sigma P)
- Sply (Sphingosine-1-phosphate lyase)
- rho-7 (rhomboid-7)
- Sema1a (Semaphorin 1a)
- Pkcdelta (Protein kinase C delta)
- vtw (vertical wings)
- dpp (decapentaplegic)
- Obsc (Obscurin)
- N (Notch)
- SERCA (Sarco/endoplasmic reticulum Ca(2+)-ATPase)
- fldA (flight defective A at 46C)
- br (broad)
- sr (stripe)
- Opa1 (Optic atrophy 1)
- ifm(2)RS1
- ifm(2)RS14
- amx (almondex)
- ifm(2)RU664 (indirect flight muscle (2) RU664)
- ifm(2)RS3
- ifm(2)RS4
- Lsd-2 (Lipid storage droplet-2)
- stmA (stambha A)
- ifm(2)RS6
- Wnt2 (Wnt oncogene analog 2)
- VAChT (Vesicular acetylcholine transporter)
- HDAC6 (Histone deacetylase 6)
- Strn-Mlck (Stretchin-Mlck)
- Fhos (Formin homology 2 domain containing)
- Flutter (Flutter)
- twi (twist)
- whd (withered)
- ifm(2)RU7 (indirect flight muscle (2) RU7)
- Zasp67 (Z band alternatively spliced PDZ-motif protein 67)
- tmod (tropomodulin)
- wupA (wings up A)
- ifm(2)RS5
- Vps24 (Vacuolar protein sorting 24)
- mt:ATPase6 (mitochondrial ATPase subunit 6)
- Atpalpha (Na pump alpha subunit)
- dao (down and out)
- up (upheld)
- hpo (hippo)
- Mp (Multiplexin)
- ifm(2)RS2
- ifm(2)RS13
- ifm(2)RU4 (indirect flight muscle (2) RU4)
- Brkd
- ifm(2)RU6 (indirect flight muscle (2) RU6)
- mir-980 (mir-980 stem loop)
- Sirt1 (Sirtuin 1)
- nAChRalpha6 (nicotinic Acetylcholine Receptor alpha6)
- ap (apterous)
- Sod1 (Superoxide dismutase 1)
- Chchd2 (Coiled-coil-helix-coiled-coil-helix domain containing 2)
- stnA (stoned A)
- mys (myospheroid)
- SdhB (Succinate dehydrogenase, subunit B (iron-sulfur))
- sgll (sugarlethal)
- Swg
- CPT2 (Carnitine palmitoyltransferase 2)
- ifm(2)RS10
- srl (spargel)
- ifm(2)RS12
- mib2 (mind bomb 2)
- ifm(2)RS11
- sei (seizure)
- Tm2 (Tropomyosin 2)
- ifm(2)RU8 (indirect flight muscle (2) RU8)
- Rab32 (Rab32)
- ifm(2)RS9
- ebd2 (earthbound 2)
- Actn (alpha actinin)
- myd (mayday)
- Ubx (Ultrabithorax)
- ben (bendless)
- Dys (Dystrophin)
- fliI (flightless I)
- Scgdelta (Sarcoglycan delta)
- slo (slowpoke)
- pigs (pickled eggs)
- sd (scalloped)
- mt:CoI (mitochondrial Cytochrome c oxidase subunit I)
- bru1 (bruno 1)
- Cf2 (Chorion factor 2)
- porin (porin)
- ChAT (Choline acetyltransferase)
- DAAM (Dishevelled Associated Activator of Morphogenesis)
- fln (flightin)
- ebd1 (earthbound 1)
- mir-34 (mir-34 stem loop)
- ewg (erect wing)
- ifm(2)RU5 (indirect flight muscle (2) RU5)
- flw (flapwing)
- cac (cacophony)
- Lsd-1 (Lipid storage droplet-1)
- Amph (Amphiphysin)
- ifm(2)RU3 (indirect flight muscle (2) RU3)
- Dg (Dystroglycan)
- Cisd2 (CDGSH iron sulfur domain 2)
- comt (comatose)
- cher (cheerio)
